# nucleoside transport

Organism: Xenopus tropicalis
Source: Gene Ontology annotations
Aspect: biological process
Evidence codes: IEA electronic annotation

The directed movement of a nucleoside, a nucleobase linked to either beta-D-ribofuranose (ribonucleoside) or 2-deoxy-beta-D-ribofuranose, (a deoxyribonucleotide), into, out of or within a cell, or between cells, by means of some agent such as a transporter or pore.

Genes annotated directly (1):
- slc29a3 (solute carrier family 29 (equilibrative nucleoside transporter), member 3): acts upstream of or within, IEA

Further genes annotated to more specific terms (4):
- slc29a2 (solute carrier family 29 (equilibrative nucleoside transporter), member 2)
- slc28a3 (solute carrier family 28 (concentrative nucleoside transporter), member 3)
- slc28a1 (solute carrier family 28 member 1)
- slc29a1 (solute carrier family 29 member 1 (Augustine blood group))

Identifier: GO:0015858
Parent terms: is a nucleobase-containing compound transport; is a carbohydrate derivative transport
Child terms with annotated genes: pyrimidine nucleoside transport (3); nucleoside transmembrane transport (5)
